snRNA processing
Homo sapiens, Harmonizome dataset GO Biological Process Annotations 2025

Any process involved in the conversion of a primary small nuclear RNA (snRNA) transcript into a mature snRNA molecule. (Gene Ontology, GO_0016180)

Link: http://amigo.geneontology.org/amigo/term/GO:0016180
Set type: biological process
Association: gene-biological process associations from curated gene annotations
Measurement: association by literature curation

Genes (21):
FTO, INTS1, INTS10, INTS11, INTS12, INTS13, INTS14, INTS2, INTS3, INTS4, INTS5, INTS6, INTS6L, INTS7, INTS8, INTS9, MEPCE, SAGE1, TOE1, TUT1, USB1
